# Eczema

Organism: Homo sapiens
Source: miEAA, MNDR precursor

microRNAs (552):
hsa-mir-129-1 hsa-mir-323a hsa-mir-192 hsa-mir-526a-2 hsa-mir-544a hsa-mir-493 hsa-mir-584 hsa-mir-302e hsa-mir-184 hsa-mir-422a hsa-mir-378c hsa-mir-92a-2 hsa-mir-373 hsa-mir-208b hsa-mir-662 hsa-mir-658 hsa-mir-215 hsa-mir-532 hsa-mir-591 hsa-mir-371a hsa-mir-378b hsa-mir-1247 hsa-mir-153-2 hsa-mir-885 hsa-mir-503
hsa-mir-21 hsa-mir-20a hsa-mir-507 hsa-mir-1915 hsa-mir-195 hsa-mir-561 hsa-mir-520c hsa-mir-1236 hsa-mir-509-3 hsa-mir-3179-3 hsa-mir-199b hsa-mir-381 hsa-mir-621 hsa-mir-101-2 hsa-mir-450a-2 hsa-mir-1285-2 hsa-mir-518a-1 hsa-mir-302c hsa-mir-124-3 hsa-mir-3940 hsa-mir-517a hsa-mir-494 hsa-mir-125b-2 hsa-mir-525 hsa-mir-329-2
hsa-mir-608 hsa-let-7c hsa-mir-365b hsa-mir-1302-1 hsa-mir-34c hsa-mir-550b-2 hsa-mir-134 hsa-mir-140 hsa-mir-632 hsa-mir-767 hsa-mir-1227 hsa-mir-379 hsa-mir-548a-2 hsa-mir-138-1 hsa-mir-24-1 hsa-mir-1275 hsa-mir-521-2 hsa-mir-424 hsa-mir-617 hsa-mir-370 hsa-mir-135b hsa-mir-668 hsa-mir-505 hsa-mir-142 hsa-mir-181a-1
hsa-mir-103a-1 hsa-mir-141 hsa-mir-611 hsa-mir-487b hsa-mir-29b-2 hsa-mir-378g hsa-mir-133a-1 hsa-mir-598 hsa-mir-210 hsa-mir-1305 hsa-mir-320e hsa-mir-512-2 hsa-mir-300 hsa-mir-384 hsa-mir-539 hsa-mir-2110 hsa-mir-449a hsa-mir-675 hsa-mir-199a-2 hsa-mir-376a-1 hsa-mir-663b hsa-mir-26b hsa-mir-574 hsa-mir-125b-1 hsa-mir-514a-2
hsa-mir-484 hsa-mir-93 hsa-mir-567 hsa-mir-486-1 hsa-mir-519e hsa-mir-708 hsa-mir-628 hsa-mir-95 hsa-mir-155 hsa-mir-340 hsa-mir-127 hsa-mir-211 hsa-mir-154 hsa-mir-320c-1 hsa-mir-519c hsa-mir-181c hsa-mir-1246 hsa-mir-128-2 hsa-mir-23b hsa-mir-488 hsa-mir-506 hsa-mir-630 hsa-mir-125a hsa-mir-106b hsa-mir-16-2
hsa-mir-545 hsa-mir-582 hsa-mir-4257 hsa-mir-183 hsa-mir-575 hsa-mir-33b hsa-mir-519b hsa-mir-433 hsa-mir-25 hsa-mir-624 hsa-mir-105-2 hsa-mir-758 hsa-mir-320c-2 hsa-mir-646 hsa-mir-572 hsa-mir-150 hsa-mir-711 hsa-mir-514a-3 hsa-mir-1228 hsa-mir-520h hsa-mir-328 hsa-mir-19a hsa-mir-429 hsa-mir-202 hsa-mir-301a
hsa-mir-133a-2 hsa-mir-182 hsa-mir-323b hsa-mir-501 hsa-mir-27b hsa-mir-320b-1 hsa-mir-301b hsa-mir-128-1 hsa-mir-491 hsa-mir-374a hsa-mir-185 hsa-mir-375 hsa-mir-1266 hsa-mir-196a-1 hsa-mir-106a hsa-mir-552 hsa-mir-1-1 hsa-mir-1299 hsa-mir-296 hsa-mir-7-3 hsa-mir-599 hsa-mir-331 hsa-mir-297 hsa-let-7e hsa-mir-602
hsa-mir-20b hsa-mir-299 hsa-mir-637 hsa-mir-338 hsa-mir-186 hsa-mir-499b hsa-mir-518c hsa-mir-548d-2 hsa-mir-615 hsa-mir-224 hsa-mir-9-2 hsa-mir-1323 hsa-mir-345 hsa-mir-181b-1 hsa-mir-502 hsa-mir-652 hsa-mir-550a-3 hsa-mir-518e hsa-mir-298 hsa-let-7a-2 hsa-mir-1234 hsa-mir-500b hsa-mir-221 hsa-mir-641 hsa-mir-520e
hsa-mir-4306 hsa-mir-365a hsa-mir-941-3 hsa-mir-1287 hsa-mir-933 hsa-mir-1260a hsa-mir-362 hsa-mir-18a hsa-mir-410 hsa-mir-448 hsa-mir-190a hsa-mir-455 hsa-mir-223 hsa-mir-92a-1 hsa-mir-519d hsa-mir-143 hsa-mir-383 hsa-mir-635 hsa-mir-490 hsa-mir-153-1 hsa-mir-516b-2 hsa-mir-205 hsa-mir-516a-1 hsa-mir-137 hsa-mir-151b
hsa-mir-378a hsa-mir-1224 hsa-mir-214 hsa-mir-765 hsa-mir-548c hsa-mir-15b hsa-mir-454 hsa-mir-132 hsa-mir-590 hsa-mir-421 hsa-mir-520b hsa-mir-378d-1 hsa-mir-655 hsa-mir-508 hsa-mir-1271 hsa-mir-1909 hsa-mir-625 hsa-mir-32 hsa-mir-1183 hsa-mir-514a-1 hsa-mir-26a-1 hsa-mir-497 hsa-mir-96 hsa-mir-873 hsa-mir-376a-2
hsa-mir-378e hsa-mir-640 hsa-mir-10b hsa-mir-551a hsa-mir-181d hsa-mir-7-2 hsa-mir-204 hsa-mir-718 hsa-mir-504 hsa-mir-124-1 hsa-mir-638 hsa-mir-146a hsa-mir-431 hsa-mir-521-1 hsa-mir-19b-2 hsa-mir-302d hsa-mir-33a hsa-mir-664a hsa-mir-571 hsa-mir-550a-1 hsa-mir-139 hsa-mir-1256 hsa-mir-523 hsa-mir-190b hsa-mir-194-1
hsa-mir-1302-5 hsa-mir-34b hsa-let-7f-2 hsa-mir-1180 hsa-mir-432 hsa-mir-302b hsa-mir-526b hsa-mir-194-2 hsa-mir-744 hsa-mir-1303 hsa-mir-320b-2 hsa-mir-30b hsa-mir-346 hsa-mir-187 hsa-mir-520f hsa-mir-660 hsa-mir-589 hsa-mir-509-2 hsa-mir-130a hsa-mir-542 hsa-mir-138-2 hsa-mir-519a-1 hsa-mir-1229 hsa-mir-629 hsa-mir-103a-2
hsa-mir-610 hsa-mir-548a-3 hsa-mir-603 hsa-mir-101-1 hsa-mir-1302-3 hsa-mir-1827 hsa-mir-363 hsa-mir-320d-1 hsa-mir-28 hsa-mir-30c-2 hsa-mir-548a-1 hsa-mir-188 hsa-mir-614 hsa-mir-124-2 hsa-mir-515-2 hsa-mir-324 hsa-mir-146b hsa-mir-636 hsa-mir-203a hsa-let-7d hsa-mir-29c hsa-mir-601 hsa-mir-766 hsa-mir-661 hsa-mir-409
hsa-mir-99b hsa-mir-527 hsa-mir-378d-2 hsa-mir-335 hsa-mir-1301 hsa-mir-378h hsa-mir-519a-2 hsa-mir-526a-1 hsa-mir-548b hsa-mir-583 hsa-mir-145 hsa-mir-99a hsa-mir-9-3 hsa-mir-130b hsa-mir-1290 hsa-mir-942 hsa-mir-23a hsa-mir-520a hsa-mir-2861 hsa-mir-216b hsa-mir-377 hsa-mir-378f hsa-mir-1233-2 hsa-mir-197 hsa-mir-376c
hsa-mir-1296 hsa-mir-1249 hsa-mir-1233-1 hsa-mir-196b hsa-mir-499a hsa-mir-326 hsa-mir-874 hsa-mir-26a-2 hsa-mir-191 hsa-mir-3196 hsa-let-7a-1 hsa-mir-1297 hsa-mir-518b hsa-mir-147a hsa-mir-206 hsa-mir-147b hsa-mir-483 hsa-mir-216a hsa-mir-98 hsa-mir-522 hsa-mir-1-2 hsa-mir-135a-2 hsa-mir-520g hsa-mir-1285-1 hsa-mir-374b
hsa-mir-642a hsa-mir-103b-1 hsa-mir-218-1 hsa-mir-198 hsa-mir-382 hsa-mir-200c hsa-mir-3130-1 hsa-mir-29a hsa-mir-550a-2 hsa-mir-485 hsa-mir-509-1 hsa-mir-654 hsa-mir-103b-2 hsa-mir-337 hsa-mir-633 hsa-mir-938 hsa-mir-30c-1 hsa-mir-1469 hsa-mir-133b hsa-let-7i hsa-mir-513a-1 hsa-mir-941-1 hsa-mir-193a hsa-mir-1293 hsa-mir-107
hsa-mir-1179 hsa-mir-1302-6 hsa-mir-544b hsa-mir-564 hsa-mir-671 hsa-mir-1245a hsa-mir-489 hsa-mir-148b hsa-mir-24-2 hsa-mir-126 hsa-mir-18b hsa-mir-627 hsa-mir-663a hsa-mir-423 hsa-mir-520d hsa-mir-1302-7 hsa-mir-10a hsa-mir-342 hsa-mir-1322 hsa-mir-451a hsa-mir-2355 hsa-mir-548d-1 hsa-mir-1207 hsa-mir-616 hsa-mir-320a
hsa-mir-595 hsa-mir-513b hsa-mir-411 hsa-mir-659 hsa-mir-605 hsa-let-7b hsa-mir-339 hsa-mir-622 hsa-mir-570 hsa-mir-378i hsa-mir-452 hsa-let-7g hsa-mir-1258 hsa-mir-320d-2 hsa-mir-100 hsa-mir-498 hsa-mir-760 hsa-mir-425 hsa-mir-92b hsa-mir-151a hsa-mir-27a hsa-mir-569 hsa-mir-1181 hsa-mir-361 hsa-mir-449b
hsa-mir-515-1 hsa-mir-376b hsa-mir-9-1 hsa-mir-550b-1 hsa-mir-648 hsa-mir-31 hsa-mir-647 hsa-mir-3186 hsa-mir-302f hsa-mir-516a-2 hsa-mir-495 hsa-mir-218-2 hsa-mir-208a hsa-mir-512-1 hsa-mir-196a-2 hsa-mir-513c hsa-mir-30e hsa-mir-1286 hsa-mir-3179-2 hsa-mir-577 hsa-mir-557 hsa-mir-596 hsa-mir-136 hsa-mir-518a-2 hsa-mir-181b-2
hsa-mir-450a-1 hsa-mir-944 hsa-mir-1184-1 hsa-mir-1231 hsa-mir-181a-2 hsa-mir-135a-1 hsa-mir-217 hsa-mir-516b-1 hsa-mir-3130-2 hsa-mir-34a hsa-mir-487a hsa-mir-105-1 hsa-mir-1202 hsa-mir-1972-1 hsa-mir-517c hsa-mir-935 hsa-mir-367 hsa-mir-500a hsa-mir-492 hsa-mir-325 hsa-mir-148a hsa-mir-3151 hsa-mir-593 hsa-mir-1302-4 hsa-mir-1245b
hsa-mir-518f hsa-mir-199a-1 hsa-mir-619 hsa-mir-222 hsa-mir-650 hsa-mir-941-4 hsa-mir-302a hsa-mir-17 hsa-mir-144 hsa-mir-1302-2 hsa-mir-149 hsa-mir-1273c hsa-mir-200b hsa-mir-3179-1 hsa-mir-451b hsa-mir-122 hsa-mir-510 hsa-mir-30d hsa-mir-511 hsa-mir-369 hsa-mir-449c hsa-mir-600 hsa-mir-372 hsa-mir-29b-1 hsa-mir-769
hsa-mir-592 hsa-mir-657 hsa-mir-524 hsa-mir-129-2 hsa-mir-22 hsa-mir-193b hsa-mir-3163 hsa-mir-922 hsa-mir-19b-1 hsa-mir-642b hsa-mir-513a-2 hsa-let-7a-3 hsa-mir-329-1 hsa-mir-16-1 hsa-mir-212 hsa-mir-7-1 hsa-mir-1471 hsa-mir-3148 hsa-mir-330 hsa-mir-612 hsa-mir-450b hsa-mir-1302-8 hsa-mir-152 hsa-mir-200a hsa-mir-30a
hsa-mir-15a hsa-let-7f-1
